GO term: UTP biosynthetic process
Species: Canis lupus familiaris
Database: Gene Ontology annotations
Description: The chemical reactions and pathways resulting in the formation of UTP, uridine (5'-)triphosphate.
Identifier: GO:0006228
Synonyms: UTP anabolism; UTP biosynthesis; UTP formation; UTP synthesis
Parent terms: is a nucleoside triphosphate biosynthetic process; is a pyrimidine ribonucleoside triphosphate biosynthetic process; is a pyrimidine ribonucleotide biosynthetic process; is a UTP metabolic process
Aspect: biological process
Evidence codes: IEA electronic annotation

Genes annotated directly: involved in, IEA (14):
- A0A8I3NY31
- A0A8I3PX73
- CAD (carbamoyl-phosphate synthetase 2, aspartate transcarbamylase, and dihydroorotase)
- LOC102151128 (nucleoside diphosphate kinase, mitochondrial-like)
- LOC102155863 (nucleoside diphosphate kinase A-like)
- LOC102156116 (nucleoside diphosphate kinase A-like)
- LOC483943 (nucleoside diphosphate kinase A-like)
- NME1 (non-metastatic cells 1, protein (NM23A) expressed in)
- NME2 (non-metastatic cells 2, protein (NM23B) expressed in)
- NME4 (NME/NM23 nucleoside diphosphate kinase 4)
- NME5 (NME/NM23 family member 5)
- NME6 (NME/NM23 nucleoside diphosphate kinase 6)
- NME7 (NME/NM23 family member 7)
- NME9 (NME/NM23 family member 9)
